Organism: Homo sapiens
Source: ChEA3, Enrichr query co-occurrence library
Content: the 300 genes that most often appear with the factor in gene lists submitted for enrichment analysis

Co-occurring genes (295):
NCOA3, EGR1, PTP4A3, FOS, DLX2, KLF4, AURKB, OSER1, DDIT4, ATF3, MSX1, PITX2, GDF15, SIX1, NR2F2, MEIS1, LHX2, BHLHE40, ONECUT2, FOXC1, HOOK2, GATA3, ISL1, MAFB, JUN,
PITX1, TFAP2A, PXDN, FZD9, SHOX2, CHAC1, MSX2, HHAT, EBF3, POU4F1, DDR2, ZIC2, NR4A2, EGR2, TINAGL1, EBF1, TBX2, SIX2, MRTFA, RUNX1, OTX1, PMAIP1, CACNA1A, DLX1, ADM,
STC2, EGR3, ID3, SOX9, FOXA1, LHFPL3, FOXQ1, IRX3, MYC, LRIG1, JUNB, MECOM, BCL11A, TWIST1, VSIG2, OSR2, SERPINB8, SESN2, CYP1B1, PAX6, EN2, BCL11B, CDKN1A, FOSB, BTG2,
CASZ1, ITM2C, ID1, DLEC1, PAX9, LMX1B, FOSL2, SOX11, PLPPR3, INSM1, ID4, NFIL3, LEF1, ANK1, DPYSL2, FOXD1, RGS2, GFI1, NR4A3, TLX3, NR2F1, SMIM29, MOCOS, CCND2, LHX9,
NRN1, MEIS2, ZFHX4, TBX4, CELSR1, GATD3, IRX5, TBX3, SIM2, GLIS3, LHX4, TXNIP, CHD6, GATA2, BCL6, EFNA2, SATB2, HOOK1, DUSP6, RARA, CCN1, NFIB, SOX2, PKN1, PAX2,
PDE4A, UNC5B, FOSL1, IRX1, LPAR1, CYP26B1, SLC6A2, EOMES, EN1, NR5A1, BARX1, CEBPB, HLX, SLC7A11, RUNX3, KCNMA1, NGFR, GBX2, MELTF, KLF5, CBX4, NIBAN1, HEY1, DMRTA2, PCDHB16,
EBF2, BACH2, HOXC6, DUSP12, ONECUT1, SIM1, NPTX1, LFNG, PROX1, ZFHX3, CPEB4, FOXD3, TFAP2C, TGFB2, FGFR3, NFIA, PAX5, PRPH, HOXD10, MLF2, IRS2, WNT10A, SLC7A5, ID2, GATA6,
TRAF3, EPHB1, FOXO3, EGLN3, ALX4, FSCN1, CCND1, RHOB, BMP4, DUSP4, NTN1, DUSP5, DMRT2, PCDH8, FEM1C, LIPG, CADPS2, SGK1, TRPM2, HOXB9, SP8, CXCR4, PRKCSH, LOXL2, NFIX,
MMP25, NR5A2, PFKFB3, JAG1, TBX15, MNX1, HOXD13, CPA4, PHLDA1, MEF2C, LMO4, WNT11, HIC1, CTDSP2, NR4A1, GLI2, NPPC, PRDM16, HSPB1, FOXF2, LGALSL, CCN2, THBS1, IGFBP3, HOXC4,
IER3, SMAD7, GADD45B, ABCA1, CREB5, PRDM1, PTGS1, FGFR2, CADM1, MYB, GRB10, NPRL3, BBC3, BHLHE22, NEUROG2, EMX2, PDPK1, UCHL1, LGALS12, SOX4, HOXD11, PTPRU, POU3F2, IRF1, CYP26A1,
HOXD8, SOCS3, CDKN2B, HS3ST3B1, NEURL1, CXCL10, IER5, EFNA3, EMX1, ARID5B, VEGFA, HOXA13, ESR1, COL9A3, SMAD6, CSTB, HOXB3, VCAN, GFRA1, EPHA2, LHX8, DNAJC6, TAC1, PCDH17, NELL2,
POU3F1, GADD45A, NAV2, TUBB3, WNT5A, HOXC10, SIX3, TRIM36, DDN, RGS10, NFIC, NR2E1, OLIG2, TBX1, KLF2, FZD2, CEBPD, SNAI1, WNT2B, SLIT2

Transcription factor: ISL2 (ISL LIM homeobox 2)
